Organism: Homo sapiens
Source: Harmonizome dataset WikiPathways Pathways 2024
Set type: pathway
Association: protein-pathway associations from curated pathways
Measurement: association by literature curation

Genes (261):
PPP3R2, CACNA1S, FZD5, ATG101, ERN1, GRIN2C, PSMC4, WNT6, INSR, TUBA3C, MME, PSMA2, ARAF, ITPR3, AXIN2, ULK1, MAP2K1, HSD17B10, INS, TUBB6, PIK3CD, MAPT, BAD, AKT2, HRAS,
PSMA1, RYR3, ITPR2, SFRP4, XBP1, PLCB4, FZD8, IRS2, IKBKB, BID, ADRM1, MAPK1, TUBB2A, TUBB, KIF5A, FAS, DDIT3, RTN3, MCU, IDE, WNT1, CACNA1D, CAPN2, EIF2AK3, GSK3B,
ATG14, CHUK, MTOR, FZD2, TUBB3, WNT2, AKT3, MAPK8, PSMD14, WNT7A, IL1B, TNF, TUBB8, WNT5B, PSMB4, LRP5, APBB1, PLCB3, RB1CC1, CAPN1, AKT1, DVL1, PIK3R1, CDK5R1, ATG2B,
ADAM17, CASP8, PPP3CB, PLCB2, PSMB5, AGER, CTNNB1, CYBB, CSNK2A1, AMBRA1, SLC25A4, PSMB3, DKK1, PSMC5, CSNK2B, CASP7, BECN2, PSMD13, APC2, PSMB1, PSMD2, SNCA, CACNA1C, DKK2, CSNK1A1,
LRP1, GRIN1, LRP6, FZD3, IRS1, CSF1, PSMB6, FZD1, NFKB1, CSNK2A2, CYCS, PSMD7, PIK3C3, ITPR1, PSMA8, NOS1, PSMD4, CALML6, TUBB4B, GAPDH, WNT16, PPP3R1, PTGS2, PSMC1, WIPI1,
CSNK2A3, WNT2B, WNT10B, MAP3K5, PSENEN, PPID, SLC25A5, PSMD8, WNT7B, TUBB4A, TUBA3D, PSMA4, LPL, CHRNA7, NOX4, APC, PIK3R4, BECN1, WNT5A, RTN4, PPIF, NRBF2, MAPK9, CSNK1E, TRAF2,
ATG2A, DKK4, KLC2, ATP2A1, KLC4, PPP3CA, AXIN1, PSEN1, TNFRSF1A, APAF1, PSMD1, CASP3, EIF2AK2, WIPI2, NRAS, CALM1, ATP2A3, GNAQ, ADAM10, FZD6, PSMC3, KRAS, WNT10A, APP, ATF6,
KLC1, WNT11, PSMD9, PIK3R2, VDAC2, TUBA1B, RELA, CALML5, CASP9, ULK2, FADD, APH1A, ATG13, TUBA4A, GRIN2B, BRAF, PSEN2, PIK3CA, PSMA7, TUBA8, PSMA5, APOE, KIF5C, CSNK1A1L, KIF5B,
GRIN2A, BACE1, GRIN2D, KLC3, CALM3, ATP2A2, SLC25A31, PIK3R3, EIF2S1, IRS4, TUBB1, IL1A, VDAC1, WNT3A, NOX1, TUBA1C, IL6, FZD10, SLC25A6, MAP2K7, PSMD6, TUBA3E, MAPK10, TUBAL3, PSMA6,
TUBA1A, TUBB2B, PSMB7, GPR83, NOS2, CALM2, ATF4, PSMD12, FZD7, WNT4, CACNA1F, PPP3CC, DVL2, PSMC2, PLCB1, RAF1, VDAC3, PSMD3, PSMB2, CALML4, WNT3, PSMA3, SEM1, NAE1, APH1B,
FRAT1, CDK5, PIK3CB, CALML3, PSMC6, MAP2K2, MAPK3, FRAT2, NCSTN, FZD9, DVL3

Set: Alzheimer 39 s disease
Link: https://www.wikipathways.org/pathways/WP5124.html
